# Phosphatidylinositol glycan anchor biosynthesis complexes (PIG-CPX)

Organism: Drosophila melanogaster
Source: FlyBase gene groups

Glycosylphosphatidylinositol ethanolamine-phosphate transferase ii complex (GPI-ET-II) (2):
PIG-G, PIG-F

Glycosylphosphatidylinositol ethanolamine-phosphate transferase iii complex (GPI-ET-III) (2):
- PIG-F (Phosphatidylinositol glycan anchor biosynthesis class F)
- PIG-O (Phosphatidylinositol glycan anchor biosynthesis class O)

Glycosylphosphatidylinositol transamidase complex (GPI-TA) (5):
PIG-U, PIG-K, PIG-S, PIG-T, GAA1

Glycosylphosphatidylinositol-n-acetylglucosaminyltransferase complex (GPI-GNT) (5):
PIG-A PIG-C PIG-H PIG-P PIG-Q

Glycosylphosphatidylinositol mannosyltransferase i complex (GPI-MT-I) (2):
- PIG-X (Phosphatidylinositol glycan anchor biosynthesis class X)
- PIG-M (Phosphatidylinositol glycan anchor biosynthesis class M)

Identifier: FBgg0000623
Child terms with annotated genes: Glycosylphosphatidylinositol ethanolamine-phosphate transferase ii complex (GPI-ET-II) (2); Glycosylphosphatidylinositol ethanolamine-phosphate transferase iii complex (GPI-ET-III) (2); Glycosylphosphatidylinositol transamidase complex (GPI-TA) (5); Glycosylphosphatidylinositol-n-acetylglucosaminyltransferase complex (GPI-GNT) (5); Glycosylphosphatidylinositol mannosyltransferase i complex (GPI-MT-I) (2)
